Organism: Candida parapsilosis CDC317
Source: Gene Ontology annotations
Aspect: biological process
Evidence codes: IEA electronic annotation

Genes annotated directly: acts upstream of or within, IEA (9):
- NIK1 (Nik1p)
- SKN7 (kinase-regulated stress-responsive transcription factor)
- SRR1 (Srr1p)
- SLN1 (Sln1p)
- CHK1 (Chk1p)
- SSK1 (mitogen-activated protein kinase kinase kinase)
- YPD1 (Ypd1p)
- CPAR2_405490 (ATP-binding response regulator)
- RIM15 (protein kinase)

GO term: phosphorelay signal transduction system
A conserved series of molecular signals found in prokaryotes and eukaryotes; involves autophosphorylation of a histidine kinase and the transfer of the phosphate group to an aspartate that then acts as a phospho-donor to response regulator proteins.
Identifier: GO:0000160
Synonyms: histidyl-aspartyl phosphorelay
Parent terms: is a intracellular signal transduction
